COG complex
Caenorhabditis elegans, Gene Ontology annotations

A multisubunit tethering complex of the CATCHR family (complexes associated with tethering containing helical rods) that has a role in tethering vesicles to the Golgi prior to fusion. Composed of 8 subunits COG1-8.

Identifier: GO:0017119
Synonyms: conserved oligomeric Golgi complex; Golgi transport complex
Parent terms: is a vesicle tethering complex; part of Golgi apparatus
Aspect: cellular component
Evidence codes: IBA biological aspect of ancestor; IEA electronic annotation

Genes annotated directly (7):
- cogc-5 (Conserved oligomeric Golgi complex subunit 5): part of, IEA; IBA
- cogc-1 (Conserved oligomeric Golgi complex subunit 1): part of, IEA
- cogc-6 (Conserved oligomeric Golgi complex subunit 6): part of, IEA; IBA
- cogc-4 (Conserved oligomeric Golgi complex subunit 4): part of, IBA
- cogc-3 (Conserved oligomeric Golgi complex subunit 3;Conserved oligomeric Golgi complex subunit 3 C-terminal domain-containing protein): part of, IBA
- cogc-2 (Conserved oligomeric Golgi complex subunit 2): part of, IBA
- cogc-8 (Conserved oligomeric Golgi complex subunit 8): part of, IEA; IBA
